Organism: Homo sapiens
Source: Gene Ontology annotations
Aspect: biological process
Evidence codes: IBA biological aspect of ancestor; IDA direct assay; IEA electronic annotation; IMP mutant phenotype

Genes annotated directly (7):
- CDK5RAP3 (CDK5 regulatory subunit associated protein 3): acts upstream of or within, IDA PMID:23152784 | involved in, IMP PMID:30635284; IDA PMID:36121123; IDA PMID:36543799; IDA PMID:37595036; 3 more
- DDRGK1 (DDRGK domain containing 1): involved in, IMP PMID:30626644; IDA PMID:32160526; IDA PMID:35753586; IDA PMID:36121123; 5 more
- UBA5 (ubiquitin like modifier activating enzyme 5): acts upstream of or within, IMP PMID:23152784 | involved in, IDA PMID:15071506; IDA PMID:26929408; IMP PMID:27545681; IDA PMID:27653677; 7 more
- UFC1 (ubiquitin-fold modifier conjugating enzyme 1): acts upstream of or within, IMP PMID:23152784 | involved in, IDA PMID:15071506; IMP PMID:29868776; IMP PMID:30626644; IMP PMID:32160526; 5 more
- UFL1 (UFM1 specific ligase 1): acts upstream of or within, IMP PMID:23152784 | involved in, IDA PMID:20018847; IDA PMID:30626644; IDA PMID:30886146; IDA PMID:32160526; 10 more
- UFM1 (ubiquitin fold modifier 1): involved in, IDA PMID:15071506; IDA PMID:27653677; IMP PMID:29868776; IDA PMID:30412706; 3 more
- UFSP1 (UFM1 specific peptidase 1): involved in, IDA PMID:35525273; IDA PMID:35926457

Complexes and other annotated entities (1):
- UFM1 ribosome E3 ligase complex: involved in, IDA PMID:36121123

GO term: protein ufmylation
Covalent attachment of the ubiquitin-like protein UFM1 to another protein.
Identifier: GO:0071569
Parent terms: is a protein modification by small protein conjugation
Child terms with annotated genes: protein polyufmylation (5)
